PMC10247733-41408 2023 863 MOESM2 ESM.pdf-562-ZBTB26 ZBTB26
Homo sapiens, Enrichr library Rummagene transcription factors

Study: PMC10247733
Set type: gene sets mined from supplementary tables of open-access papers
Resource: https://rummagene.com/

Genes (43):
TSLIG1, ZBTB3, ZBTB32, ZBTB33, ZBTB34, ZBTB37, ZBTB38, ZBTB39, ZBTB4, ZBTB40, ZBTB41, ZBTB42, ZBTB43, ZBTB44, ZBTB45, ZBTB46, ZBTB47, ZBTB48, ZBTB49, ZBTB5, ZBTB6, ZBTB7A, ZBTB7B, ZBTB7C, ZBTB8A,
ZBTB8B, ZBTB9, ZC2HC1A, ZC2HC1B, ZC2HC1C, ZC3H10, ZC3H11A, ZC3H11B, ZC3H12A, ZC3H12B, ZC3H12C, ZC3H12D, ZC3H13, ZC3H14, ZC3H15, ZC3H18, ZC3H3, ZC3H4
